# NADPH peroxidase activity

Organism: Bos taurus
Source: Gene Ontology annotations
Aspect: molecular function
Evidence codes: IEA electronic annotation; ISS sequence or structural similarity

Catalysis of the reaction: H2O2 + H+ + NADPH = 2 H2O + NADP+.

Genes annotated directly (1):
- TXNRD1 (thioredoxin reductase 1): enables, IEA; ISS

Identifier: GO:0050137
Parent terms: is a peroxidase activity
